# mitochondrial complex I deficiency, nuclear type

Organism: Homo sapiens
Source: GenCC gene-disease validity submissions

Genes (2):
- NDUFS4 (NADH:ubiquinone oxidoreductase subunit S4): moderate (autosomal recessive, Ambry Genetics)
- NDUFS6 (NADH:ubiquinone oxidoreductase subunit S6): moderate (autosomal recessive, Illumina) PMID:15372108 PMID:19259137

Identifier: MONDO:0009640
